Kinase: LATS1 (large tumor suppressor kinase 1)
Species: Homo sapiens
Database: KEA3, ARCHS4.coexp library
Content: genes co-expressed with the kinase across public RNA-seq samples

Co-expressed genes (300):
SMARCA2 RC3H1 ARL17A VPS13D SFT2D2 BTAF1 ASPA PUM2 SLC24A1 RLF RLIM CEBPZ RIF1 AAK1 ZNF483 MLLT10 MYSM1 RALGAPA1 MBD5 EXOC8 NRIP1 LNPEP CEP192 NSD1 LRRC37A4P
ZNF800 RPRD2 ASH1L BMS1P1 ZFX SPAST DMXL1 RPAP2 NR2C2 SERINC1 MED13 ZKSCAN8 FNBP4 KIAA1328 SPATA6L ZFC3H1 KLHL24 ASCC3 EPPIN SLFN12L MTRNR2L1 TUT4 NF1 EP300 LTN1
CHD8 EPS15 DNAJA2 PHC3 TAMM41 BBS4 FNIP1 PANK3 MGA ZC3H11A ZNF451 USP24 MTRNR2L10 ZNF264 JADE2 AKAP13 GOLM2 APOL4 FAM135A GAD2 ZZZ3 RAPGEF6 AKR1B15 CFAP69 STARD9
ZNF37A PDS5A PDE3B SLC4A8 CLN5 POLB OLA1P3 CA5B CEP350 TCERG1 PAPOLA SPDYE16 SMC5 NHLRC2 IGFL4 TIGD1 PRDM2 PGAP1 POU5F2 UBR4 ZNF460 CHD2 SMG1 AFF1 ARFGEF3
TAB2 DEAF1 TNKS VPS13B RNF169 XRN1 KAT6A DDX6 RFX7 ARID2 ZDHHC17 KHDC4 GPBP1 VPS13A USP34 BLOC1S6 FOXJ3 UBR1 TCAF2 ANKRD20A19P ELK4 DICER1 SEC24B UTRN ATAD2B
MED13L PEAK1 NXNL2 NPAP1 ARIH1 BLTP1 PHIP OGT PIK3C2A ZNF292 ACAP2 RANBP2 CREBBP WDFY3 NDUFB4P5 BCOR UBXN7 AGO3 PRRC2C ZBTB37 RICTOR CNOT1 EFCAB6 CHD1 BIRC2
HYCC1 MTRNR2L6 ZBTB10 DDHD1 RGPD6 ACTR3BP6 FBXW2 BCLAF1 NIPBL TRBV7-7 CCNT1 KANSL1L FBXL4 MBNL1 FSIP2 ASXL2 TBC1D2B SRCAP ZNF708 DMTF1 YLPM1 FNDC3A SHPRH UBN2 HIPK1
HECTD4 CCDC186 TNKS2 SRRM1 PTAR1 HNRNPFP1 ACTR3C PRPF39 PHF3 CREB1 NUFIP2 SCAF4 HELB BIRC6 ZDBF2 TASOR KLF7 ZNF562 ZNF91 TPH2 DDX17 PCM1 DENND4A SETD5 GATAD2B
SCAF8 REV3L MAP3K2 SPEN TET2 KMT2C TRIM4 POGZ HEATR5B SCG5 JMJD1C SF3B1 WNK1 ZNF207 MPHOSPH9 ANKRD17 ZNF142 AFF4 TAOK1 SETD2 ZSCAN30 ZNF280D BRD2 LHFPL5 NCOA6
FRYL CATSPERB NPIPB4 HERC1 TM2D3 PCNX1 MACF1 MTRNR2L8 DDI2 ZNF587 DDX5 ZNF609 KMT2A ZNF24 DNAJB14 KMT2D MKLN1 SMG1P3 ZSWIM5 SZT2 ATM LYST NUP214 TMF1 FNTA
USF3 INTU ZNF621 BRWD1 VPS13C HIVEP1 ZBED6 ZNF518B MDM4 HELZ USP15 CREB3L2 ATP11B LRRC37A3 SMG1P4 SMG1P1 LRIG2 RGPD5 NFAT5 ZBTB21 TNRC6B NUP153 ALMS1 PHF12 ZNF8
PUS7L SPG11 YTHDC2 ZKSCAN1 ARID1B MFSD6 NOTCH2NLA STXBP5L ATXN7 ATP9B RREB1 EPC1 B4GALNT2 LCOR REL CHMP7 KAT6B ZNF507 STXBP5 TMED8 DELEC1 CHD9 LRBA PIAS1 MON2
